Transcription factor: ZNF383 (zinc finger protein 383)
Species: Homo sapiens
Database: ChEA3 tissue library, hematopoietic
Content: genes co-expressed with the factor in samples of this tissue

Co-expressed genes (300):
SSTR2, CA5A, TSPAN10, IGHVII-30-43, CDKL5, ITIH5, PDE4C, RP11-111M22.2, SLC14A2, RP11-286N22.8, DACT3, SLC35E3, C2orf92, DAPK2, MPLKIP, PCDHB1, DENND2A, WTIP, ZNF382, ZBTB8B, GTF2IP7, DRAXIN, ADAMTS4, PLPP2, SYTL2,
SCN3B, NPFFR1, MGAT4C, MYO15A, TSLIG3C, ZNF554, CHST6, IFT22, FBXO48, KCNH6, HAMP, PCDHA10, GPR157, TCF23, PCDHA4, FBXO27, CLN5, ZNF793, RIMS2, MAST1, MOGAT3, SLC36A3, C4orf36, CFAP221, SOX13,
CACNA1A, FGF13, TACC2, MYH7B, RBM22P2, CYP4F8, TLCD2, PDCD6IPP2, AP4S1, FITM2, WDPCP, GHR, P2RX5-TAX1BP3, RILPL1, DNAL1, GEMIN6, IZUMO2, MOBP, SPIRE2, GREB1, ADGRG2, GNRHR2, MAS1, AC009967.3, C15orf40,
PLA2G4C, TFAP4, C5AR2, OPHN1, TRIM73, INTU, NALCN, DISP2, GLB1L3, SH2D3A, DENND2C, OPRD1, CNDP1, LIPG, MOCS3, PRSS27, CYP2B7P, AC156455.2, CHST12, FAM153B, ZNF774, ZNF519, CYP2B6, GTF2IRD1, KCNJ6,
CATSPERG, EFCAB12, BMPR1A, TNFRSF9, MARVELD3, ZNF843, SCRG1, LINC03042, ELOC, GTF2IRD2, NR1I3, ZNF483, AC073065.3, SYNPO2L, USHBP1, NOS1, AC016712.1, FBLIM1, SAG, BCAS4, YWHAQP5, FUT2, RP11-1348G14.1, PPP1R13L, HINFP,
RHBG, IYD, SLC52A1, PKD1L2, MDS2, HCAR1, CCDC198, CYP27C1, SLC25A16, KCNJ5, MCF2L2, SLC29A4, SLC1A6, MANSC1, CCR4, C3orf70, ZNF716, SLC36A2, FAM9C, ADAMTSL3, HSPA4L, NKAP, AP006285.1, AP006285.2, MYORG,
GGT6, SLITRK2, RFTN2, CAPS, GRAMD4P3, ANKS1B, ZNF556, PEX26, RP11-382D8.5, FAM3A, ABCA9, AMN1, PIGR, RP11-153I24.5, ZNF713, CHST5, MRPS17P1, SHISA9, LRTOMT, SVOP, CCDC122, GPR37L1, ERBB2, ADCY2, ATP6V0D2,
SLC28A2, DOCK8-AS1, CCDC30, COLEC12, TMEM212, RP11-58E21.1, OPA3, ARPIN, LRRC74B, DSG3, KLHL33, GFOD2, GSDMA, SERPINA10, UNC13C, PGBD5, ACOT11, CFAP74, SLC16A10, TMEM266, HMGB1P39, FBXO15, CYP3A5, WNT9B, GPR83,
ARK2C, ZFR2, RP11-217O12.1, CCDC90B, DNAH7, PDE6A, CNKSR3, RPLP0P2, ANKS4B, CYB5A, CPT1C, FAM221A, GABRG3, TRIM72, CAMK2B, BICRA, PSPN, ATCAY, SLC24A2, DMWD, ZFP14, A1BG, NMNAT1, KIR3DX1, HAP1,
SAMD5, SLC30A4, SLC1A2, CDC20B, KCNG1, ZBTB8A, HYPK, HSD11B1L, MIPOL1, NANOG, BNIP3P28, SLC19A4P, BRIP1, ADGRF1, LGI1, VSTM4, KB-1980E6.2, PROSER3, SULT2A1, HES2, GALR1, SLC7A14, LYPD5, KCTD19, RNF207,
TEX9, KIAA2012, FAM228B, BEND2, METTL2B, PRKN, ACP7, TYRO3, ESYT3, TIPE3, CTRC, L2HGDH, SLC51A, TMEM130, ZNF471, KCNK3, C8orf34, DMC1, MS4A10, STMND1, HUNK, ADAM29, CCNB3P1, EMP2, ZNF70,
RND1, ABCC9, TMEM120B, APBA3, KCNE4, EML1, ETFBKMT, RP11-169L17.3, ZIM3, ZC3H11D, GADL1, PPP5D1P, RPS6KA5, PDP2, SPATA6L, FRMPD1, EFCAB5, MPV17L, SHISAL2A, ACBD7, SLC60A2, CA6, TMEM192, PTPN3, AC110926.4
